Gene list: Crus 2, molecular layer
Species: Mus musculus (genes given as human orthologs)
Database: Harmonizome dataset Allen Brain Atlas Adult Mouse Brain Tissue Gene Expression Profiles
Set type: tissue
Association: gene-tissue associations by differential expression of gene across tissues
Measurement: gene expression by in situ hybridization

High expression (1642):
CNIH4, RNF43, KLF3, NBR1, PAGR1, ECE1, SFTPA1, KCNA10, RUBCN, RUNDC3B, PPP6R2, XKR7, NFIA, PLA2G2E, TMEM177, APEX2, STAP2, RPP25L, SHANK3, GDNF, WSCD2, TPST2, RGL3, SMARCD2, PLA2G2F,
FOXA2, PTPRB, ARL11, ST8SIA2, CDK5R2, ZBTB46, KLF4, CELSR1, PATL1, VAMP3, ACBD7, TMC8, THOC2, RASAL3, SYT12, POU5F1, CA4, SH2D1B, CCNI, CRTC1, AMBRA1, WNT3, CD37, FUNDC2, ZIC2,
MYOD1, UNC119B, SPATA31G1, PROKR1, EEF1AKMT1, GPR137C, TBX10, CWF19L2, MPZL1, FOXH1, PTPN21, USP24, FERRY3, KHNYN, SEBOX, MAMDC2, PIM1, TCOF1, PIEZO1, PSORS1C2, INSM1, NOBOX, ADAMTS12, ARHGAP33, PCDHGB4,
NUMB, ISX, PLA2G5, TLX3, PYCR1, FCGR1A, MID1IP1, TRIOBP, CIB4, TGIF2, SPHK2, RGMA, CLEC16A, BIRC2, TIGD5, SSH2, CD300A, ALOX5AP, NFATC4, ELAVL3, RPS6KA1, IL2RB, PCDHGC3, PLXDC1, MESP2,
NLRP10, MST1R, LURAP1, KAT6A, HELZ, ANKRD52, SMOX, SLC35C1, DGCR2, SAMD8, ACSBG1, TRIM29, GAL3ST3, INPP5B, PELP1, MYOG, BOC, E2F7, TMEM91, SRGAP2, RETREG3, SPC24, FSHR, UNK, NHERF1,
BDKRB1, RPRD2, FABP2, DAP, ZNF292, NCKAP5, TMEM266, MYADM, CDC42EP4, WASF3, ZNF641, CDK16, H1-0, CARD6, MYBPC3, ACKR1, POU2AF2, MYADML2, TYRP1, ASPH, NFIC, RHBDL3, ADAM11, CRTAM, TOR3A,
CDH15, PWWP2A, PLCB3, NDUFB7, MORC2, HPS4, UBL7, ZNF710, LIMD2, GSAP, DUSP9, SESTD1, FZD7, LRCH1, NKAIN1, PRR29, NT5M, ITCH, POLR3GL, SEC14L2, SNAI2, SLC7A8, ITFG2, CCND1, PCGF2,
ZMIZ1, RPGRIP1, AMELY, SNAI1, TMC5, PPDPF, PPP1R15B, ST3GAL2, HIF3A, PHACTR3, SYBU, SEPTIN3, ARHGAP31, PPP1R10, LGR4, GIPR, CEP72, TNC, TMEM132A, AMER3, HEPACAM, NUP62, ZNF322, MTUS1, A4GNT,
GPR142, FKBP5, GDPD1, HOXB9, SLC25A16, GALNT13, CYBB, GFY, SELENON, PEPD, CSRP3, LALBA, SMG1, BUD13, PPM1B, YKT6, MAN2A2, RNF181, TMEM154, CIRSR, TFAP2B, CDCA5, PBX2, ATN1, XYLB,
MED12, PPP1R18, PRX, ZNF282, GABRA6, TATDN2, CRTC2, VPS37D, RAI2, NOL10, LNX2, DCTN1, CNOT4, GOPC, STX1B, TMEM174, NFKBIB, SIK2, WDR82, GNA13, COA5, POLE4, STK32B, PTPRM, TMEM37,
LSMEM1, H4C16, TJP2, DMRTC2, SSU72, IGF2BP2, EMC10, ETV4, CHD8, IRF2BP1, SHPRH, GIT2, FOXD3, CHERP, CELF4, DIDO1, POGK, RSPH6A, ZNF717, VMAC, SPATA3, FOXP3, ODF2, NEUROD2, ANXA6,
PSEN2, MMP25, INPP5E, TFF1, MYL1, BRD10, ERC1, PEX10, SLC66A2, WWC2, HOXD1, USP49, UBN2, LRRC32, SRI, CBLN3, ETV1, KIF13B, MICALL1, PDP2, AHR, SPTB, TNFRSF13B, INSM2, SLC12A3,
BHLHA9, SGCG, PDX1, ANKRD53, METAP2, KCTD12, PAX2, TBX4, PCDHGA5, RAB43, COMMD7, PRPF38B, SEPTIN2, KCNC1, GSKIP, DMRTB1, SDF2L1, ETS1, OR51B6, PAPPA2, GPC6, SDR9C7, CABLES1, TEX13A, STK17B,
TIPE2, RAPGEF4, RAB21, PLEKHO2, EMC7, TEP1, ALG3, CAPN15, MPIG6B, PGGT1B, SIKE1, IFTAP, VPS36, ZKSCAN8, DUS3L, MARCHF4, MEGF10, MPP7, FSD2, TBL1X, ALS2, SAXO5, CPM, GATAD2A, SOS1,
HDAC8, KY, POLR1B, AKT2, ARAP3, STRC, ARHGAP26, PPFIA1, SMARCD1, LGI4, CA5B, RMND5A, LIN7A, DVL3, FKBP8, RPRD1B, PPM1D, TMEM230, NPAS3, NOTCH1, SOX14, DENND4C, RCOR2, FUT1, PTPRR,
TMEM243, KCNK10, TAF1C, SLC9A3, TUSC2, CALHM6, RGS3, PTPRZ1, LRRC18, FMOD, SLC9A5, VSIG4, SKI, RO60, ENDOV, RBM20, ELOVL4, PCED1A, CCDC92, MTCH2, ADAMTS4, FXN, HEG1, TXNDC15, PIK3R3,
GOLGA7B, VASN, AP1AR, SLC16A11, DGKD, CEP76, CBLB, LCOR, DEPDC5, CACTIN, GPR33, TEX261, TREML1, MAX, AFF1, FGD3, AADACL4, TMEM120A, ZWILCH, ATXN7L1, OPN3, RAD1, FAM167A, GPRC5C, UCMA,
NFE2, ASGR1, HOPX, STRN3, NUMA1, COX11, HERPUD2, PAX1, WNK2, ERRFI1, CAMKK2, RTEL1, PIGS, ABRAXAS1, CDK5RAP2, EFHB, IFFO1, CREB3L4, DOT1L, MCC, HHEX, CEP126, MTSS1, PMM2, GID8,
ZNF687, RNF182, MYH14, SETD2, SCNM1, GLDC, THEM4, RAB4A, ATP1B2, TAFA3, VGLL3, IL16, KITLG, PLAG1, ZDHHC14, RIMS2, DNAJC12, GATA5, RRP1B, SIX2, ADCK2, DPF3, COL18A1, ZC3H12A, PAPSS2,
GNG13, RBFA, PHF10, DCK, ZNF488, TRMO, LOC100507656, PAXBP1, PIGK, SPRY3, PRDM16, PIP5K1C, ANO9, TLE3, CCNK, FAM107B, DVL2, ARFRP1, NAALADL1, SH2D3C, PRUNE2, MNAT1, ROMO1, TREH, IFNGR2,
CCNT2, NUMBL, KLHL3, HBEGF, ZNF202, PCDHGA8, CIZ1, POU2F1, GPR63, SNED1, PRSS33, MDK, PLCH2, CALB2, SYNE2, PLEKHG6, PSIP1, JMJD1C, LHX1, PROK2, PALM, CDH22, PRRG1, CNKSR3, INPP4A,
FAM117A, CPSF7, PCDHAC2, DGKK, TMEM100, GDF10, KIRREL3, GAREM2, DRC5, IGLON5, AIG1, ARAP1, ZNF219, DNASE2B, FOXO3, EDNRB, EXPH5, PHF3, APPL2, CHD7, SMARCC2, CCR8, THRAP3, TIMP4, PKP3,
CNOT3, RALY, SRRT, IZUMO1R, PHACTR4, MIA3, STMN2, NFIX, PCDHGB6, MLLT6, GFM2, CYTH3, TNS3, TP53I11, ZNF846, DGKZ, PLA2G4D, ARHGAP5, CDH18, RHOD, FOXN4, TTC28, TMEM145, SLC22A25, FAHD1,
DNM3, SNRNP40, GATA4, KATNB1, TBCCD1, TMEM108, NAV2, PCSK6, PLPP6, GOLPH3, SLC41A3, ZC3H12B, CCDC171, ZBTB22, MRPL55, ARFGAP1, SUSD6, RDH11, FRS2, PITPNM1, RPH3A, SYNDIG1, ZNF775, ASIC1, GLI1,
SLC1A6, NEUROD1, ATP2A3, GRID2, IMPDH1, CCDC137, PTK6, NAT8B, TRIL, RXYLT1, TTLL4, KCNIP1, TRAF3IP3, GIMAP4, SCN2B, OTOG, BANF1, KIT, ATP4B, APOL2, PON3, SPATA21, SLC36A3, ZNF473, GJA5,
C8orf76, FSTL4, ZNF560, FAM107A, POLR3K, TSPAN11, SLCO5A1, SPIN4, ASRGL1, ROR2, HTRA1, PHF8, RBMX, CHN2, PCBP4, SNRK, TMEM41A, KIF13A, HIPK2, NUDT11, ZCCHC8, XKR5, PDCL, SOX30, UBASH3B,
PTAR1, PTGIR, CTDSP1, CITED2, PCP2, LIMD1, FAR2, AIFM3, PLEKHD1, CBLL1, NEURL1, MIF, TIE1, PAQR6, HEATR5B, PNPLA3, MS4A13, PSPC1, RHPN2, KCNT1, ABL1, STAG1, GALR3, SERPINB9, PEX13,
VPS13B, MEPE, NTN1, PER2, NALCN, WIPI1, HPCAL1, PTPN22, LHPP, PTCHD4, TMEM89, ZDHHC6, SLC35D4, PREX1, OPRD1, ZNF583, CD200R1L, SLC25A19, STAC, SH3GL1, PREX2, SLC20A2, CBLN1, HECTD4, MAP7D1,
TKFC, CALU, CALHM2, ALKBH4, TOM1L1, RFX4, ABLIM1, DUSP5, ADPRHL1, MAZ, MPP3, SLC35D1, TEX2, NOTUM, GM2A, SH3TC2, ICMT, GABPB2, SON, ZNF317, SMC3, SYNPO, CCL3L3, ZC3H4, DCAF4,
HOMER3, HCRTR2, LGR6, TTLL5, LRIG1, SYVN1, SMC1B, KRT84, PCDHGA1, CYP4F12, BRD2, ZFP36L1, SPATC1, CHRND, TRPC3, B3GALNT2, HCFC1R1, MLEC, SRL, RNF19B, QRFP, MPV17L2, KCNIP4, METRN, FOSL1,
BTG1, DAO, RAB5B, TTLL3, ZFAND5, CLN6, CASQ2, SACK1A, COX6B2, PCDHGA7, TSPAN9, CASR, NABP2, SPATA13, ABCB4, TBC1D22B, ZNF593, ARHGEF26, TNFSF12, NUP107, CREG1, GOLGA1, GLI2, FAM234A, C1orf162,
POP4, CD70, TOLLIP, TMEM216, SLC4A4, HS3ST1, KANK2, CHST4, ISY1-RAB43, TMEM59L, TSLIG3A, CDC42BPA, ASB2, ZMPSTE24, HES3, MUTYH, CATSPER1, MOCOS, WASF2, GPR37L1, POU4F2, PAN2, GRPEL2, GIPC2, ZP1,
CERCAM, RIMS3, RPS6KA5, BTBD3, LCAT, PTGIS, EPB41L1, MYBPC1, PDE5A, GRIN2C, HTR1B, MRPS25, DIPK2A, OLR1, STK10, RFTN2, ZC3H18, LFNG, MMP24, SYNE1, FBXL18, KRT24, NTM, AVEN, MPEG1,
GTF2H2, TM6SF1, CNR1, CDH19, TMEM151B, NMNAT1, TAF7L, LRRTM3, LDB1, ARHGAP20, FAM78B, PSCA, USPL1, C12orf42, IRGM, TLE2, MFAP3L, DAB1, FOXK2, CCDC169, VWA5B1, RADIL, EHD2, CNTFR, STOM,
KCNK4, PAN3, AGFG2, TRIM3, TMEM229A, CERK, ATP13A4, PAX6, PSD2, TMEM47, KLF5, DKK4, GPAM, SCGB1A1, XAB2, FADD, CILK1, NCOA2, OXGR1, SMTNL2, ZFAND4, TSPAN15, RYK, CADPS2, CORO2B,
THOC7, PARP6, SEC61A1, FOXP4, CKAP4, PRKG1, PRSS38, LINGO3, SCN11A, MTCL1, COL7A1, GLIPR1L2, WIZ, PFKFB4, UBXN11, ARHGEF37, ITGA3, RAB20, PI16, SAPCD2, MYO15A, PAG1, WNK4, THAP12, CDC42EP1,
G6PD, OR1N2, BATF2, DTX1, CXCL14, C6orf136, SNAPC4, LPAR2, DTNA, FANCG, TRIR, SAP130, PRAG1, SH2B1, CYP2C8, LRCH4, FAAP100, LUZP2, MEN1, TAS1R2, ITPRIPL2, RAB5IF, RELN, PSD3, SLC25A18,
GPR152, DUSP10, HSF1, P2RY13, TSPAN31, FOXN2, GNAO1, HK2, PHC2, SVIL, SLC6A6, SH3GL2, ZNF445, WNT7A, C21orf91, CNTN6, VPS33A, EBF1, TAS2R14, CXXC5, TXNL4B, RNH1, GSTM5, CDIN1, YIF1B,
MEF2D, FAM219B, XCR1, TMEM201, SSBP1, RGS8, LAPTM4B, BLK, TMPRSS11E, LPO, SPHKAP, ANTXRL, GRIK2, APH1B, RAB3D, NRG2, NPEPL1, DYNLT1, PSMB2, ATF5, IL21R, B3GNT5, DHX33, COA4, STYK1,
INTS11, LMNB2, PRSS57, EPHA2, BCAR1, ZIC1, C20orf173, SLC49A4, SAMD14, AGBL5, KRT27, TMEM225, SCNN1A, SMC6, SLC2A10, FAF2, PLCZ1, SNRNP200, MYORG, PACSIN3, CFL1, ATP6V0D2, TMBIM4, HTRA3, KIF3B,
C14orf39, JPH4, TCF20, FIZ1, MSN, EIF2AK2, SHISA2, VARS2, ZNF648, SFXN5, TFIP11, RNF224, ZNF316, RMDN3, HNRNPLL, C9orf78, ITGB1BP1, UNC5B, PALS2, NTN3, CA7, CCPG1, MUC6, MAPKAPK2, DCUN1D5,
ZNF777, CRKL, SAXO2, SLC25A46, JAGN1, PDHX, SRPK3, VPS26B, HTR5A, PCDHB14, HOXC5, SLC22A4, SUZ12, NFE2L3, ACOT2, KHSRP, RUNX1T1, NREP, PC, CDK6, SOWAHB, HOXD12, ZRANB1, PRR23A, FEZF2,
INCENP, LAMTOR1, RAF1, ST6GALNAC4, COTL1, ACER1, GMIP, CTHRC1, UPK2, TMEM109, MYPOP, CEP295NL, CNDP2, LRP8, CACFD1, IRF5, ADISSP, TXLNB, PTPN9, UBXN2B, BRMS1, TRAPPC6A, ADORA2B, CADM3, TMT1B,
SLC12A4, KNDC1, PLS1, PPP1R14B, KBTBD11, YPEL2, SSC5D, GTF3C4, DOCK9, KLHL30, ANKRD42, RLIG1, ZNF580, BFAR, WDR76, NRTN, SLC7A10, FGF6, KCTD2, ZFP82, SLCO4A1, TTPA, LXN, ADGRF2P, PSPN,
CCHCR1, LHX5, GRM4, NXT2, GDF2, URB2, SLC6A1, KCNJ9, MMRN1, JUP, EN2, BNIP5, LRRFIP1, KIF11, MAP2, SOS2, GALE, THEMIS, PHTF2, HOXC13, PDE9A, NUFIP2, URM1, OTUD7B, UPK1A,
TRIM25, CXCR1, VRK2, ATXN7, XRCC1, KCNA6, ARHGAP21, FGF7, C15orf61, MEX3D, PCGF1, XKR8, ZNF521, ZC3H10, CCDC28B, INIP, LY6G6C, SERINC2, RASA3, TUBGCP4, MTG2, PCDHGB2, SLC1A3, VAMP7, ARK2N,
CABP5, UTS2R, ZNF865, KCNK13, ILF2, MOB4, P3H1, IL25, HSD11B1, GPR180, PHYHIP, MON1B, ROBO4, MYO10, ENO1, GNAQ, EPN3, PPP1R17, RPH3AL, DNAL4, SLC38A5, LRRC52, PRKD2, DBP, TMEM86A,
PUM2, RAVER1, ST8SIA6, OS9, NIPAL4, CASP9, PAX3, NKAIN4, MEX3A, SUMO2, LGR5, TMTC1, HOXB8, CEBPE, PXK, SMG7, GDF11, TBX3, NOL11, HHATL, TIMM17B, NWD1, YIPF3, HIPK1, SLC10A7,
TNFRSF1A, PES1, CUL3, MS4A1, HSPA14, KDM5C, BRPF1, UBTF, PRM3, ARV1, ARAP2, GPD1, LYAR, POMC, CD248, GATA3, FNIP2, SH2D4B, YPEL1, SLC9B2, CYP3A7, RPS6KB2, LY86, A2M, WNT6,
FDXR, SIRPB1, ATP2B3, ITGA6, MYO1F, DARS2, ABCG1, MFSD11, STXBP5L, EXOC3L2, HOXD3, C1orf21, SDC3, BBS10, MORC4, PHKG1, LDLRAD3, NEK2, ATP13A3, BMP5, ZNF12, KCNN3, PP2D1, RHOJ, SAMD4B,
MLPH, ASTN2, RNF157, DEF8, RAD9A, FOXK1, BCL6, ZBTB44, RAMP2, EVA1C, ANAPC11, C2CD4A, MDFI, C8A, FAM131B, PCCB, SBDS, ZNF598, NR1I2, MERTK, REN, AAAS, OR13J1, GREM1, TCERG1,
HCN4, ZNF526, PCDHGB7, PTPRA, PLA2G4E, GJB5, UBE2L3, LMNB1, DEGS1, SMAGP, HIPK4, LKAAEAR1, COL5A1, IWS1, RASGRP4, TEAD1, CTBP2, KCNQ1, SLC35E4, LMX1B, DELE1, ZNF346, RORA, MAPKAPK3, CHMP6,
SCNN1B, GRIA4, ART1, SH3RF2, HORMAD2, UEVLD, PPP2R2C, UNC13D, AP1S3, CNPPD1, NUP188, PCDHB15, ZHX3, NOG, RAPGEFL1, SCYL2, PDCD1, SMARCAD1, CRHR1, ZCCHC24, RAB10, DPP6, ITK, LATS2, HEY2,
GTF2H4, TST, TMEM204, DHRS7B, PTPRC, TMC7, NDP, FOXF2, HEY1, SHISA6, KIF16B, WDR36, GRXCR2, CLCN1, FGF1, LMX1A, CLDN18, THSD7A, DPY19L3, ZMAT3, C6orf141, PARP1, TCF4, IER3, SPTY2D1,
KMT2C, SPMIP8, KNL1, TKT, GPR20, PCDHGA9, FAM110D, DRG2, ABHD3, GJD4, DEF6, INSIG2, CDKN1B, MRPL9, TPRKB, HIF1A, RAD17, DOCK5, GUCA1B, ZCCHC3, LSM11, NPR1, PCDHGB5, ITPRIP, KYAT1,
CEP20, DAZ2, VIM, JSRP1, EXOC6B, PIP5K1B, CBR4, LRWD1, HNRNPM, ZMAT2, TICAM2, MSI1, AGAP3, SLC25A40, SLC12A7, SOBP, CD2, OAS2, PLTP, C1orf198, NME8, DNALI1, ARHGEF19, PCDHGB1, LRRC58,
LIN28A, PPP2R5B, FBXL5, DRP2, KRT40, CCDC9, CXCR3, MYO9B, TFPI2, ZDHHC13, VPS9D1, NFIB, RCAN3, ABCD3, FZD1, CYP27A1, TMEM42, SELENOS, ACIN1, THAP2, EEPD1, PLA2G7, USP36, USP31, L3MBTL3,
ZBTB7B, FNBP1, CTSG, PPARD, RBM22, MSR1, TMEM88, TUT4, JARID2, CNBP, BYSL, PHF5A, TBC1D4, BMAL1, STK36, IRX6, MANSC4, CCL13, KRT35, FAM181B, ABCA8, COPB2, ETV3, TBC1D7, MRTFB,
DIRAS2, DIPK1B, CALN1, CDH26, OTUD4, NEURL3, UNC5C, KLHL31, ZBTB42, CCDC116, HERC3, UBE2D2, THNSL2, SIL1, KCTD18, GOSR1, MREG, GRM1, ROBO3, ZFPM2, SYTL3, STRIP2, KBTBD2, MRPL53, IL24,
FGF8, MYCL, DNAJC16, UBE2G1, CISD3, PLXNB2, MCM5, CD28, CHML, MRGPRX4, DCTN5, SCRN1, USP10, CIC, SIRPA, PYCR3, IDE, FYB1, CXCR5, TOMM40L, BSX, SUV39H2, COL4A5, CCDC88A, TAF12,
ADCY1, GTF2E2, POLR2J, RICTOR, MPV17, HBP1, TULP1, MIDEAS, MRC2, MRGPRF, FNDC10, KDM7A, PHLDB1, COX17, C10orf71, TESC, KRT76, UBTD1, AGMAT, ZHX2, DNAJC3, SELENBP1, GPC2, RASSF3, PPIC,
DAB2IP, ELL2, ACADSB, STK35, ORAI3, ANKDD1B, HK3, AMBP, B3GNT2, SNX4, TCP11L2, BTBD1, RBBP4, PPP4R4, APAF1, FAM91A1, WHRN, SPSB1, LPCAT3, POU3F4, UCN3, HMX2, ROCK1, DKK1, ARRB1,
TSPAN4, ACTBL2, CAND2, RHBDF1, RNASEH1, CNTF, AP2A1, KRT4, LCORL, CLDN5, PHYH, SPAM1, SAMD7, COL27A1, C18orf32, HIF1AN, TRIP6, CYTL1, C1QTNF12, DUSP29, TERF2, TMEM120B, GPR149, SIAH1, MRPL17,
IRGQ, DHRS4, UBR7, TRIP13, CHST10, METTL3, TDP1, HIC1, MNT, TRIB1, SLC12A9, C19orf67, INPP5A, ABTB1, DCAF6, HYLS1, CPEB1, CSDC2, ALPK2, SHPK, TLL1, TPCN1, CGRRF1, TMEM69, NEB,
RASA4, GPRC5A, RNF185, ELOVL2, LCN12, HHIPL2, CIMAP1D, SOAT1, CAMTA2, FKRP, MCPH1, TREM1, PAK2, ADCY4, KDM6A, INPP1, MC3R, MGAT2, THAP11, CIMIP2B, POLR3G, POLR2A, SNX24, E2F8, CACNA1S,
SIGLEC9, TMTC2, RIMS1, ANKLE2, CNPY1, TIAM1, TFAP2A, ECM2, A1CF, FADS6, SLC28A1, CCNDBP1, SUN1, ACTL9, ZER1, PIWIL4, PTPN2

Low expression (1):
- TMEM183A (transmembrane protein 183A)
